# myosin VI light chain binding

Organism: Drosophila melanogaster
Source: Gene Ontology annotations
Aspect: molecular function
Evidence codes: IPI physical interaction

Binding to a light chain of a myosin VI complex.

Genes annotated directly (1):
- jar (jaguar): enables, IPI with Acam PMID:16790438

Identifier: GO:0070856
Parent terms: is a myosin light chain binding; is a myosin VI binding
